Organism: Homo sapiens
Source: DSigDB
Evidence: text mining of abstracts

Genes named with it (7):
- MINDY3 (MINDY lysine 48 deubiquitinase 3): PMID 20137947, 22459172, 23769640, 21163660, 23790722, 22299578
- MPO (myeloperoxidase): PMID 22471879, 24513093, 21791243, 24331434, 23353841
- SLC7A1 (solute carrier family 7 member 1): PMID 23386101, 24428817, 23252301, 23413427, 23422724, 23910436
- CYP2C8 (cytochrome P450 family 2 subfamily C member 8): PMID 20096743, 23256458, 19948161, 19858067, 21457135, 21457135
- SOD1 (superoxide dismutase 1): PMID 22750289, 22018668, 22073946, 22073946, 22323648, 24700636
- DECR1 (2,4-dienoyl-CoA reductase 1): PMID 19923406, 20096743, 21791243, 23413427, 22323648, 24689241
- CYGB (cytoglobin): PMID 23256458, 21770724, 19948161, 19858067, 21741958, 24689241

Compound: DETC
